Organism: Homo sapiens
Source: miEAA, NPInter mature

microRNAs (10):
hsa-miR-320c, hsa-miR-4458, hsa-miR-106a-3p, hsa-miR-320b, hsa-miR-142-3p, hsa-miR-320d, hsa-miR-4429, hsa-miR-384, hsa-miR-5590-3p, hsa-miR-221-3p

microRNA set: RP5-1021I20.5
